Transcription factor: NFATC1 (nuclear factor of activated T cells 1)
Species: Homo sapiens
Database: ChEA3 tissue library, lung
Content: genes co-expressed with the factor in samples of this tissue

Co-expressed genes (300):
ARID5A, STAT5A, PNRC1, PIM1, NFATC2, ADORA2A, MAP3K8, IRF1, CYTH1, BTG1, ELF1, CYTIP, RALGDS, RASSF5, NFKB1, TAP1, FLI1, SLC2A3, ID2, CREM, HLA-E, IKZF1, TNFRSF1B, KLF6, WIPF1,
FOXO1, MFNG, IL2RG, ITPKB, RAB8B, ELMO1, KMT2E, PTGER4, IL16, SYTL3, HECA, INPP5D, PIK3IP1, PREX1, P2RY10, JUNB, N4BP2L1, FYN, SMAP2, SNX20, TSC22D3, TERF2IP, CSRNP1, PIM2, CLEC2B,
STX11, FNBP1, HLA-B, ARHGDIB, NOD2, MYO1G, IL10RA, PLEKHO2, HLA-C, CYLD, ORAI1, GMFG, DENND1C, LCP2, RORA, FGD3, CCDC69, RCSD1, UBE2D3, CDC42SE2, SIAH2, SERPINB9, RHOH, PRKCH, ADGRE5,
SATB1, PIK3R5, ARHGEF3, ZFP36, CD53, LRRC8C, PHF1, HBP1, CD37, PDE4A, SERTAD1, RELB, ZFP36L2, GNA13, BMAL1, DEF6, CELF2, MOB3A, SRGN, GTPBP1, MAPRE2, FGFR1OP2, LAPTM5, DOK2, LSP1,
SNAI3, LCP1, DUSP1, PIK3CG, ARHGAP45, TAMALIN, PTK2B, SARAF, CORO7, ITM2A, SLAMF1, GCH1, ACAP1, PNRC2, PPP1R16B, KCNA3, GBP2, CD96, TRAF1, CCSER2, CDC14A, LDLRAD4, EIF1B, IRF2, TNFRSF4,
B2M, RAB33A, GPR183, IRF4, RASSF1, STK40, LTA, YPEL2, ARHGAP25, HCLS1, HLA-A, GYPC, MAP4K1, APBB1IP, JUND, CREBRF, WTAP, VSIR, GNA15, ANKRD37, PRKCB, PPP3CC, MAP3K3, PELI1, RP11-61L23.2,
DUSP2, P2RY8, RASAL3, SLA, OSTF1, NCK2, PDE4B, ELL, SELENOK, TNFRSF18, RHBDD2, JAK3, MATK, S1PR4, DAZAP2, ZHX2, SELPLG, TLE4, CIDEB, RNF38, CYFIP2, CYRIA, INPP5K, BHLHE40, RASGRP1,
YPEL5, TBC1D10A, SPSB3, ICOS, PCIF1, RUBCN, BATF, CD300A, EVI2A, PPM1M, STAT5B, GPSM3, PIM3, ERN1, PRKCQ, LY9, DOCK2, TNFSF14, EVI2B, BACH2, SNRK, HILPDA, MGAT4A, KLRB1, BIRC3,
IQGAP2, FERMT3, DNAJB9, SKAP1, ITGB2, ARHGAP4, PLCL2, SLC71A1, FAM78A, NSMCE3, ICAM2, NDEL1, NFIL3, FES, GPBP1, SAMSN1, TREX1, R3HDM4, CD79B, CD7, SH2D2A, CCND3, RIN3, GATA3, RASGRP2,
ARHGAP30, MAP2K3, ZC3H12A, NR4A2, CYTH4, ARRDC2, PITPNC1, GNG2, LPXN, TASL, IRF8, RAP1B, RNF166, GFI1, BTN3A1, AL078584.1, PRDM1, STK17A, MOB3C, TCF7, EIF4E3, JAML, LTB, ARAP2, SESN1,
ITGAL, IL2RB, MVB12B, XCL1, ISG20, IL21R, GMIP, CTSW, TOX, PARVG, RAC2, ARHGAP9, PPP1R15A, SIK3, SASH3, TPP1, DPEP2, PIK3AP1, KLHL6, TRGC1, MEI1, STK10, IGFLR1, MPZL3, N4BP3,
MAT2B, SPRY1, SH2D3C, TRBC1, RNASET2, PTPRC, ITK, BIN2, CARINH, RPS6KA1, TENT5C, CD48, GIMAP1, GPR18, LIMD2, ELMO2, ARL6IP5, PCGF5, CD5, PTPN22, MBP, PTPN6, IL4R, TPST2, CD28
